# congenital myasthenic syndrome 12

Organism: Drosophila melanogaster
Source: Alliance of Genome Resources disease annotations
Evidence codes: IEA electronic annotation

A congenital myasthenic syndrome characterized by autosomal recessive inheritance of onset of proximal muscle weakness in the first decade that generally responds well to acetylcholinesterase inhibitor treatment that has material basis in homozygous or compound heterozygous mutation in the GFPT1 gene on chromosome 2p13.

Associated genes (2):
- Gfat1 (Glutamine:fructose-6-phosphate aminotransferase 1): implicated via orthology, IEA based on GFPT1 (Hsa), Gfpt1 (Mmu)
- Gfat2 (Glutamine:fructose-6-phosphate aminotransferase 2): implicated via orthology, IEA based on GFPT1 (Hsa), Gfpt1 (Mmu)

Identifier: DOID:0110660
Synonyms: CMS12; CMSTA1; congenital myasthenia 12 with tubular aggregates; Myasthenic Syndrome, Congenital, with Tubular Aggregates 1
Parent terms: is a autosomal recessive disease; is a congenital myasthenic syndrome
